# cell-substrate adhesion

Organism: Canis lupus familiaris
Source: Gene Ontology annotations
Aspect: biological process
Evidence codes: IBA biological aspect of ancestor; IEA electronic annotation; ISS sequence or structural similarity

The attachment of a cell to the underlying substrate via adhesion molecules.

Genes annotated directly (1):
- VWF (von Willebrand factor): involved in, IBA; IEA; ISS

Genes annotated directly: involved in, IEA (11):
CORO1A, FAT2, TEK, ITGA5, ITGA2, EPHB1, ITGAV, CDH11, SORBS1, SORBS3, SMAD6

Further genes annotated to more specific terms (90):
ACTN2, ACTN3, ADAMTS12, ANGPTL3, ANTXR1, BCAM, CCL21, CD34, CD63, CD96, COL3A1, CORO2B, CTTN, DDR1, EMILIN1, EPDR1, EPHA1, EPHB3, FER, FERMT1, FERMT2, FERMT3, FGB, FGG, FN1,
FRAS1, FREM2, HOXD3, HPSE, ILK, ITGA1, ITGA10, ITGA11, ITGA2B, ITGA3, ITGA4, ITGA6, ITGA7, ITGA8, ITGA9, ITGAD, ITGAE, ITGAL, ITGAM, ITGB1, ITGB1BP1, ITGB2, ITGB3, ITGB4, ITGB5,
ITGB6, ITGB7, ITGBL1, LAMB1, LAMB2, LAMB3, LAMB4, LAMC1, LIMS1, LOC479761, LOC611363, MADCAM1, MSLNL, MUC4, NID1, NID2, NTN4, OTOA, PARVA, PARVB, PARVG, PIP5K1A, POPDC1, PXN, RAB1A,
RCC2, RHOA, RHOD, RSU1, SNED1, SRCIN1, STRC, SVEP1, TAOK2, TECTA, TSC1, VTN, VWA2, WHAMM, ZYX

Identifier: GO:0031589
Parent terms: is a cell adhesion
Child terms with annotated genes: cell-matrix adhesion (75); substrate adhesion-dependent cell spreading (27)
